response to starvation
Escherichia coli K-12, Gene Ontology annotations

Any process that results in a change in state or activity of a cell or an organism (in terms of movement, secretion, enzyme production, gene expression, etc.) as a result of a starvation stimulus, deprivation of nourishment.

Identifier: GO:0042594
Parent terms: is a response to stress; is a response to nutrient levels
Child terms with annotated genes: cellular response to starvation (42); response to carbon starvation (3); response to metal ion starvation (3); response to amino acid starvation (3)
Aspect: biological process
Evidence codes: IBA biological aspect of ancestor; IDA direct assay; IEA electronic annotation; IEP expression pattern; IMP mutant phenotype; TAS traceable author statement

Genes annotated directly (8):
- gpp (guanosine-5'-triphosphate,3'-diphosphate phosphatase): acts upstream of or within, IMP PMID:372753 | involved in, IEA
- sspA (stringent starvation protein A): acts upstream of or within, IEP PMID:8022275
- spoT (bifunctional (p)ppGpp synthase/hydrolase SpoT): involved in, IBA
- ddpX (D-alanyl-D-alanine dipeptidase): acts upstream of or within, TAS PMID:9751644
- uspD (universal stress protein D): acts upstream of or within, IEP PMID:11849540
- cspD (DNA replication inhibitor CspD): acts upstream of or within, IDA PMID:9260955
- relA (GDP/GTP pyrophosphokinase): involved in, IBA
- dps (DNA protection during starvation protein): acts upstream of or within, IMP PMID:1340475

Further genes annotated to more specific terms (45):
ahpC appA appY argT btsT cstA dcyD fecA ftsY gabP glaH hyaA hyaB hyaC iraM iraP leuB mazG mgtS nfeF nfuA phoQ phoR phoU psiE
relE rhsD rplK rsd sanA ssuA ssuB ssuC ssuD ssuE tas tauA tauB tauC uspC waaH yeaG ykgM ytfK zinT
